Organism: Xenopus laevis
Source: Alliance of Genome Resources disease annotations
Evidence codes: IEA electronic annotation

Associated genes (4):
- vegfa.S (vascular endothelial growth factor A S homeolog): marker via orthology, IEA based on VEGFA (Hsa)
- vegfa.L (vascular endothelial growth factor A L homeolog): marker via orthology, IEA based on VEGFA (Hsa)
- mxi1.S (MAX interactor 1, dimerization protein S homeolog): implicated via orthology, IEA based on MXI1 (Hsa)
- mxi1.L (MAX interactor 1, dimerization protein L homeolog): implicated via orthology, IEA based on MXI1 (Hsa)

Disease: neurofibrosarcoma
A malignant tumor that arises from small cutaneous nerves, is locally aggressive, and has a potential for metastasis. Characteristic histopathologic features include proliferating atypical spindle cells with slender wavy and pointed nuclei, hypocellular areas, and areas featuring organized whorls of fibroblastic proliferation. The most common primary sites are the extremities, retroperitoneum, and trunk. These tumors tend to present in childhood, often in association with NEUROFIBROMATOSIS 1. (From DeVita et al., Cancer: Principles & Practice of Oncology, 5th ed, p1662; Mayo Clin Proc 1990 Feb;65(2):164-72)
Identifier: DOID:3512
Synonyms: neurofibrosarcomas; neurogenic sarcoma; neurogenic sarcomas; neurosarcoma
Parent terms: is a fibrosarcoma; is a neurofibroma
